# 10-formyltetrahydrofolate catabolic process

Organism: Caenorhabditis elegans
Source: Gene Ontology annotations
Aspect: biological process
Evidence codes: IBA biological aspect of ancestor; IEA electronic annotation

The chemical reactions and pathways resulting in the breakdown of 10-formyltetrahydrofolate, the formylated derivative of tetrahydrofolate.

Genes annotated directly (1):
- alh-3 (10-formyltetrahydrofolate dehydrogenase): involved in, IEA; IBA

Identifier: GO:0009258
Synonyms: 10-formyl-THF catabolic process; 10-formyl-THF catabolism; 10-formyltetrahydrofolate breakdown; 10-formyltetrahydrofolate catabolism; 10-formyltetrahydrofolate degradation
Parent terms: is a 10-formyltetrahydrofolate metabolic process; is a folic acid-containing compound catabolic process; is a dicarboxylic acid catabolic process
